Organism: Homo sapiens
Source: DGIdb

Targets (4):
- ABCB1 (ATP binding cassette subfamily B member 1): NCI
- BDNF (brain derived neurotrophic factor): NCI
- CSH1 (chorionic somatomammotropin hormone 1): NCI
- IL2 (interleukin 2): NCI

Compound: MARIJUANA
